Compounds and their targets, Probes & Drugs
Organism: Homo sapiens
Each line gives the genes, then the name.

MDM2 (biochemical pActivity 6.14) -> PD226724
MDM2 (biochemical pActivity 6.15; cellular pActivity 4.58) -> PD146163
MDM2 (biochemical pActivity 6.15; cellular pActivity 5.6) -> PD146716
MDM2 (biochemical pActivity 6.16); TP53 (biochemical pActivity 6.16) -> PD147374
MDM2 (biochemical pActivity 6.17); TP53 (biochemical pActivity 6.17) -> PD146605
MDM2 (biochemical pActivity 6.1; cellular pActivity 5.38) -> PD146174
MDM2 (biochemical pActivity 6.21); TP53 (biochemical pActivity 6.21) -> PD145268
MDM2 (biochemical pActivity 6.21); TP53 (biochemical pActivity 6.21) -> PD147558
MDM2 (biochemical pActivity 6.22; cellular pActivity 6.22) -> PD144740
MDM2 (biochemical pActivity 6.24); TP53 (biochemical pActivity 6.24) -> PD120605
MDM2 (biochemical pActivity 6.25); TP53 (biochemical pActivity 6.25) -> PD239629
MDM2 (biochemical pActivity 6.26; cellular pActivity 5.44) -> PD145473
MDM2 (biochemical pActivity 6.27; cellular pActivity 4.39) -> PD147523
MDM2 (biochemical pActivity 6.28; cellular pActivity 5.1) -> PD145757
MDM2 (biochemical pActivity 6.2; cellular pActivity 4.82) -> PD144943
MDM2 (biochemical pActivity 6.34); TP53 (biochemical pActivity 6.34) -> PD146213
MDM2 (biochemical pActivity 6.36; cellular pActivity 4.96) -> PD144962
MDM2 (biochemical pActivity 6.52) -> HDM-201
MDM2 (biochemical pActivity 6.52) -> PD144738
MDM2 (biochemical pActivity 6.52) -> PD230206
MDM2 (biochemical pActivity 6.52); TP53 (biochemical pActivity 6.52) -> Nutlin-1
MDM2 (biochemical pActivity 6.54); TP53 (biochemical pActivity 6.54) -> PD144941
MDM2 (biochemical pActivity 6.59) -> PD147780
MDM2 (biochemical pActivity 6.63) -> PD144447
MDM2 (biochemical pActivity 6.64) -> PD229792
MDM2 (biochemical pActivity 6.64); MDM4 (biochemical pActivity 5.61) -> MDMX/MDM2-IN-2
MDM2 (biochemical pActivity 6.64); TP53 (biochemical pActivity 6.64) -> MCL0527-3
MDM2 (biochemical pActivity 6.68) -> PD144465
MDM2 (biochemical pActivity 6.6; cellular pActivity 4.1) -> PD147589
MDM2 (biochemical pActivity 6.6; cellular pActivity 6.98); TP53 (biochemical pActivity 6.96); RORC (biochemical pActivity 4.95) -> nutlin-3
MDM2 (biochemical pActivity 6.7) -> PD228715
MDM2 (biochemical pActivity 6.75) -> PD144745
MDM2 (biochemical pActivity 6.75) -> PD230446
MDM2 (biochemical pActivity 6.75); TP53 (biochemical pActivity 6.75) -> Pheanthine
MDM2 (biochemical pActivity 6.76; cellular pActivity 6.97) -> Nutlin-3b
MDM2 (biochemical pActivity 6.85); TP53 (biochemical pActivity 6.68) -> NUTLIN-2
MDM2 (biochemical pActivity 6.92) -> NSC 66811
MDM2 (biochemical pActivity 6.96); MDM4 (biochemical pActivity 5.38) -> PD230817
MDM2 (biochemical pActivity 7.04); TP53 (biochemical pActivity 7.04) -> PD147501
MDM2 (biochemical pActivity 7.05; cellular pActivity 5.0) -> PD173299
